ccnb1
Homo sapiens, Harmonizome dataset GeneRIF Biological Term Annotations

cyclin B1. The protein encoded by this gene is a regulatory protein involved in mitosis. The gene product complexes with p34(cdc2) to form the maturation-promoting factor (MPF). Two alternative transcripts have been found, a constitutively expressed transcript and a cell cycle-regulated transcript, that is expressed predominantly during G2/M phase. The different transcripts result from the use of alternate transcription initiation sites. [provided by RefSeq, Jul 2008] (NCBI Entrez Gene Database, 891)

Set type: biological term
Association: gene-biological term associations from literature-supported statements describing functions of genes
Measurement: association by literature curation

Genes (11):
MYC, PRM1, MIR15A, CDK1, CCNB2, MIR16-1, HLX, LDHB, CCNB1, PRM2, CCNA1
